Organism: Homo sapiens
Source: ChEA3 tissue library, fibroblast
Content: genes co-expressed with the factor in samples of this tissue

Co-expressed genes (300):
RP11-751L19.1, RP11-2P2.1, SMARCE1P7, RP11-1113L8.7, KRT8P6, HCAR3, RP11-78E6.1, RP11-647O20.1, RP11-326L9.2, KRT8P10, KRT8P33, MYL6P4, RPL9P30, HMGN2P47, RICTOR, ZNF644, RP11-678G14.5, HNRNPA1P33, CLUHP4, RP11-432B6.1, BRWD1, ZKSCAN2, SKIL, RP3-343K2.4, CIBAR1P1,
SET, ABRA, ZNF141, G3BP1, RLIM, RP11-332E4.1, ZNF451, ORC2, SP4, ZNF836, HELLS, REV1, LIN7C, RO60, SRSF3, SMU1, NUP50, TOR1AIP2, ZNF480, NOL11, CBX5, RIF1, NUP43, TMEM209, PRSS3P2,
ZNF678, SLF2, ADNP2, MGA, ZNF121, SRFBP1, PDZD8, MTAP, ZNF69, KLRB1, TUT4, CH17-248H7.3, ZNF124, CTD-2349P21.1, LCOR, GRPEL2, LTN1, RPS4XP14, SBNO1, CEP192, GPBP1, FANCL, LDHB, RPL27P12, RBM27,
NF2, INO80D, CTB-51E13.1, SLF1, SMAD5, CTD-2060F24.1, PAFAH1B2, ZNF718, COA7, NUP155, LSM3P2, ZNF267, RBM15, ERCC6L2, RLF, FAM111B, EIF4E, TRAPPC2, MARCHF7, RANBP2, JMJD1C, RP4-669P10.19, KIAA1586, ZNF460, DMC1,
CENPC, ZNF808, ZNF195, CASP8AP2, DCUN1D1, ZNF322, CD2AP, AC002553.4, SMG1P1, HMGN1P28, ZBTB44, USP6NL, RPS3AP30, AC008173.1, PHC3, RDX, ZNF254, TRMT5, WDR36, MAPK1IP1L, PIGFP1, KIF2A, RALGAPA1, HAPSTR1, MATR3,
EIF2S3, KRT8P39, VMA21, ATF7IP, PHF3, CTD-3107M8.2, FAM86GP, PTPN4, RAB33B, NHSL1, AFG2A, RMND5A, CHD1, ZNF354C, RBBP8, NDUFS5P1, MOB1A, TAOK1, PTBP2, ZNF43, RSL24D1P5, RP11-89K11.1, RP4-667H12.4, WDR89, ZFX,
RP11-673D15.9, RP11-319C21.1, POMK, HSPE1P11, CTD-2320J21.1, MTF2, TULP4, SPAST, MRPS30, WRN, NAA15, HMGB3P26, SPACA4, EIF2S1, ABCE1, KPNA6, ATP6V1A, MRM2, BCAS2, AC005255.3, H4C3, RNGTT, MED13, PPP4R2, PRIM1,
TREM1, PRIM2, FAM111A, WNK3, USP31, MTCO2P15, RP11-195B21.3, CDH18, RP11-295H24.3, BCRP7, ARHGAP24, SACS, EXOSC2, PPP3CA, ZNF525, HOMER1, HLTF, CHMP1B2P, AC098826.4, BARD1, FBXL4, ATR, PLS1, ZNF852, GDI2,
RP11-144G6.13, UBE3A, RP11-255H23.2, PANK3, PIGFP3, EXOSC8, BCLAF1, BIRC6, CACUL1, HNRNPFP1, AC011753.6, ZNF544, SSBP2, DST, MIER1, WDHD1, RPL7P55, EIF4EP2, RBL1, RAB3GAP2, DIAPH2, RPAP3, ZMYM2, NAA25, BRCA2,
RP11-160N1.11, XRCC5, EEF2K, VSIG10, RP11-466F5.6, ZFP1, ZNF845, RP11-686G8.1, GPHN, RAB21, RNMT, STAM2, MRPL42, ZNF286A, CSNK1A1, RAP2A, ZNF681, RPL7P2, PTEN, RPL6P8, H1-3, BAZ2B, DHX29, RPL7AP57, PMPCAP1,
GRK3, SP3, PPP6R3, RP11-829H16.1, LSM12, SMG1P3, EIF2A, TRIM33, ZNF529, NPM1, SAMD8, PHF14, AC009274.6, APPL1, DCP2, RP1-181J22.1, ZNF518B, AZIN1, OBI1, CTNNA2, RP11-486O13.3, ZNF92, C6orf62, GLYATL2, FASTKD1,
IPMK, PIK3R4, TASOR, RP11-325E14.5, HELB, FAM171B, MCPH1, FRYL, RP11-681H10.1, CNTLN, RP11-62E14.2, KNTC1, UTP15, ZNF33A, FOXN2, RGPD5, KLF12, CTD-2086L14.1, ZNF486, TRIM59, BRWD3, RPS23P5, XRN2, AC073465.3, LARP4

Transcription factor: ZNF484 (zinc finger protein 484)
